Organism: Homo sapiens
Source: ChEA3 tissue library, innate immunity
Content: genes co-expressed with the factor in samples of this tissue

Co-expressed genes (300):
EVA1B, PTOV1, MIB2, PTDSS2, BAD, MSRB2, FAAP20, HRAS, CTD-2192J16.22, CLEC3B, RP11-710M11.1, ETFB, ZNF205, ZNF428, CEMP1, SAT2, STARD10, MZT2B, DAPK3, NENF, MCRIP1, FAM50A, HOMER3, MAP2K2, STUB1,
TFPT, CCDC152, CTSF, ZNF579, CDC34, TSR3, NKX6-2, PKN1, RPS4Y1, NFKBIL1, RP11-435I10.4, TMEM79, LRRC23, NOXA1, CENPB, ZFPM1, GADD45GIP1, MAPK3, CFD, FKBP8, TPGS1, AKAP8L, EPN1, CLTB, HSD17B14,
BCL7C, NOP53, SLC12A5, TNNC2, ENKD1, B3GALT6, RP13-512J5.1, DENND6B, AP003419.11, MRPL41, FZR1, BGLAP, SWI5, RNASEK-C17orf49, IFT27, TMEM265, ZNF629, XAB2, INAFM1, MAD1L1, SLC2A8, C1QA, TMEM200B, ARFGAP1, SAMD11,
VPS4A, NICOL1, HDAC11, RCN3, RENBP, RP4-583P15.15, PIGQ, MBD3, C11orf68, RP11-81A22.5, PGAP3, TCAP, CLEC11A, NPFF, NPDC1, MCRIP2, NUDT14, WASH3P, COPS9, MRPL23, IFI27L2, PHKG1, VEGFB, NDUFS6, RFNG,
DPP7, SMARCD3, CCHCR1, LAMTOR4, OGFOD3, CHMP2A, TSPAN4, SERPINB6, WASH6P, MXD4, IGSF22, TMUB1, RPL3P4, FBXL15, C1QTNF12, CHST13, CIROZ, FAM161B, RNASE1, CNRIP1, TUSC2, IFITM10, TECRP1, NDUFB11, RP9P,
MRPL28, LTC4S, TNFSF12-TNFSF13, BRMS1, BMP8A, STK11, CLTA, MAN1B1, LMF1, CTB-50L17.10, ZGLP1, CYBA, POLR2L, EDF1, AURKAIP1, FOXH1, PFDN5, BTBD2, CCDC124, EIF4EBP3, OTOA, DDRGK1, DDAH2, PRSS36, JOSD2,
SCX, DUSP23, CORT, FLYWCH2, PSCA, GABARAP, UBXN11, ASPSCR1, SNX21, IGFLR1, GFER, DNASE1L2, DGCR6L, RASA4B, SNORC, RABL6, GTF2IRD1P1, PMFBP1, C1QTNF4, RP3-336K20__B.2, ABTB1, ARL6IP4, LYSMD4, COX4I1, ANKDD1A,
IER5L, SCNN1D, ZNF524, RP11-315D16.2, RP11-178C3.1, EMILIN3, TMEM219, PQBP1, TRPC2, DNAJB2, FO538757.1, RTL8C, CFAP410, RNASET2, ANKRD9, BLOC1S1, TRAPPC1, AP2S1, AAMDC, EXD3, CRTC1, LMNTD2, FAM3D, BIN1, BUD31,
CST3, CTC-260F20.3, NDUFA11, MFSD6L, GPR137, UBXN1, DRC10, BSCL2, AK1, PITHD1, COPZ2, ABHD17A, CCDC85B, BDH2, DNLZ, PET100, SLC5A2, EEF1D, GUK1, MGMT, DYNLRB2, CUEDC2, ARMCX7P, LRRC45, TMEM37,
ATOX1, WDR13, BRI3, S100A4, MZT2A, PPP4C, AC110615.1, CNTD1, RFXANK, SELENOO, SLC66A2, CLVS1, CTU1, PNMA6A, USE1, ELOB, SNF8, RAB32, WASHC1, NPC2, NSUN5P2, OR2AT1P, CUTA, STX8, TSSC4,
FXYD5, AP000347.4, ZNF444, PPP6R2, LMAN2, ANAPC11, MMACHC, CST6, ELMO3, ARSA, NUDT1, MRGBP, NME3, SCAND1, SPRN, GPATCH3, AMDHD2, KRT36, MRNIP, CHMP6, FBXW4, SERTAD1, VKORC1, EGLN2, TRMU,
ZNF580, CCDC61, COMMD4, HCFC1R1, SLC5A10, ABCD4, FKBP2, EMC10, H2AJ, NDUFA13, MYL6B, RP11-434D12.1, TMEM203, ERGIC3, AC104534.3, AGAP3, RBM42, SPATA2L, IFT43, NPEPL1, CEP131, SDHAF2, RSPH9, MRPL54, B3GAT3

Transcription factor: ZNF358 (zinc finger protein 358)
